GO term: negative regulation of epithelial cell apoptotic process
Species: Sus scrofa
Database: Gene Ontology annotations
Description: Any process that stops, prevents or reduces the frequency, rate or extent of epithelial cell apoptotic process.
Identifier: GO:1904036
Synonyms: down regulation of epithelial cell apoptotic process; down regulation of epitheliocyte apoptotic process; down-regulation of epithelial cell apoptotic process; down-regulation of epitheliocyte apoptotic process; downregulation of epithelial cell apoptotic process; downregulation of epitheliocyte apoptotic process
Parent terms: is a negative regulation of apoptotic process; is a regulation of epithelial cell apoptotic process
Regulates: negatively regulates epithelial cell apoptotic process
Child terms with annotated genes: negative regulation of keratinocyte apoptotic process (1); negative regulation of hepatocyte apoptotic process (3); negative regulation of type B pancreatic cell apoptotic process (2)
Aspect: biological process
Evidence codes: IEA electronic annotation

Genes annotated directly: involved in, IEA (4):
MDK, NUPR1, PKHD1, YAP1

Further genes annotated to more specific terms (6):
- KRT8 (keratin 8)
- NEUROD1 (neuronal differentiation 1)
- PRKAA1 (protein kinase AMP-activated catalytic subunit alpha 1)
- PRKAA2 (protein kinase AMP-activated catalytic subunit alpha 2)
- SERPINB13 (serpin family B member 13)
- WFS1 (wolframin ER transmembrane glycoprotein)
